Disease: pontocerebellar hypoplasia type 10
Species: Xenopus tropicalis
Database: Alliance of Genome Resources disease annotations
Description: A pontocerebellar hypoplasia that is characterized by severe developmental delays, progressive microcephaly, spasticity and seizure, has material basis in autosomal recessive inheritance of mutation in the CLP1 gene.
Identifier: DOID:0060279
Synonyms: PCH10
Parent terms: is a pontocerebellar hypoplasia
Evidence codes: IEA electronic annotation

Associated genes (1):
- clp1 (cleavage factor polyribonucleotide kinase subunit 1): implicated via orthology, IEA based on CLP1 (Hsa), Clp1 (Mmu), cbc (Dme)
